# CAY10622

Organism: Homo sapiens
Source: Probes & Drugs

Targets (4):
- ROCK2 (Rho associated coiled-coil containing protein kinase 2): biochemical pActivity 8.4
- PRKCE (protein kinase C epsilon): biochemical pActivity 5.52
- PKN2 (protein kinase N2): biochemical pActivity 6.11
- PRKG1 (protein kinase cGMP-dependent 1): biochemical pActivity 5.52
